# Glycosylphosphatidylinositol (GPI)-anchor biosynthesis

Organism: Danio rerio
Source: FishEnrichr library KEGG 2019
Set type: genes taking part in a curated pathway

Genes (22):
- pigh (phosphatidylinositol glycan anchor biosynthesis, class H)
- pigo (phosphatidylinositol glycan anchor biosynthesis, class O)
- pigv (phosphatidylinositol glycan anchor biosynthesis, class V)
- piga (phosphatidylinositol glycan anchor biosynthesis, class A)
- pign (phosphatidylinositol glycan anchor biosynthesis, class N)
- pigm (phosphatidylinositol glycan anchor biosynthesis, class M)
- pigt (phosphatidylinositol glycan anchor biosynthesis, class T)
- pigq (phosphatidylinositol glycan anchor biosynthesis, class Q)
- pgap1 (post-GPI attachment to proteins inositol deacylase 1)
- pigu (phosphatidylinositol glycan anchor biosynthesis, class U)
- pigk (phosphatidylinositol glycan anchor biosynthesis, class K)
- pigg (phosphatidylinositol glycan anchor biosynthesis class G (EMM blood group))
- pigf (phosphatidylinositol glycan anchor biosynthesis, class F)
- pigs (phosphatidylinositol glycan anchor biosynthesis, class S)
- pigb (phosphatidylinositol glycan anchor biosynthesis, class B)
- pigl (phosphatidylinositol glycan anchor biosynthesis, class L)
- gpaa1 (glycosylphosphatidylinositol anchor attachment 1)
- pigx (phosphatidylinositol glycan anchor biosynthesis, class X)
- pigp (phosphatidylinositol glycan anchor biosynthesis, class P)
- pigw (phosphatidylinositol glycan anchor biosynthesis, class W)
- pigc (phosphatidylinositol glycan anchor biosynthesis, class C)
- dpm2 (dolichyl-phosphate mannosyltransferase subunit 2, regulatory)
